NRL (neural retina leucine zipper)
Homo sapiens, ChEA3 tissue library, lung

Content: genes co-expressed with the factor in samples of this tissue

Co-expressed genes (300):
FMO9P, RP11-810O3.2, RPL21P10, GRID2IP, GAPDHP39, RPL23AP73, RP11-972L6.2, RP11-316M21.9, TRAJ29, SPTLC1P5, RPL36P2, RP3-412A9.12, CTD-2302E22.1, TRAJ39, SLC9A3P3, ACTN4P2, RP11-173A6.2, RP11-27M5.1, RP4-633I8.3, OR7E26P, RPL34P34, CH17-232I21.1, AC096775.2, TRAJ6, RPL23AP59,
RP1-272E8.1, RPS12P23, RP4-595K12.1, RPL7P53, SERPINA11, RPSAP61, AL022237.3, GNAI2P1, RP11-360O19.5, TRAJ5, RPL5P10, SEC13P1, BOLA2P3, AC093106.4, RP11-339A7.1, NACAP2, RPL23AP30, CRIP1P4, RP1-223H12.5, PPIAP20, OR6K1P, RP11-641C17.2, RP11-405L18.4, FTLP8, CNN2P1,
RP11-373E16.1, RPL39P38, SMTNL1, TRBJ2-5, RPL3P8, MRPL35P2, KRT18P51, RPL18AP8, RPS27AP3, C17orf67, KRABD4, RP11-428J1.2, RP11-487E1.2, RPSAP3, COX10, RPL22P11, RP4-612B18.1, RPL5P1, AC005480.1, TRBV15, GAPDHP21, RPS15AP40, RP11-360D2.2, SPMIP3, CLDND2,
RP11-106M7.4, CCDC197, NIT1, RPL12P33, RP1-40G4P.1, ZCCHC18, RPS27P15, ERICH6, RP11-174O3.1, RPL34P1, AC008914.1, RPL7P61, CASTOR1, ACTG1P15, TRDJ3, AC000089.3, AC011380.8, RPS27P23, RPS7P10, MYL6P3, RP11-83J16.3, RPS10P27, ZBTB8OSP2, RPL23AP58, RP11-402J7.2,
RP11-435F17.3, C8orf44-SGK3, RP11-1099M24.8, PPIAP9, RP11-25I15.1, TRDJ1, RPS2P6, TRAV6, TRAJ33, H3C9P, GAPDHP73, RPS2P48, AC104651.2, DNAJA1P2, COX20P1, AC004453.8, TRBJ1-6, RP11-288E14.2, FTLP17, RP11-307I14.2, LRRC75B, RP1-228P16.7, ZNF184, GS1-44D20.1, RPSAP54,
RPL23AP52, RPL12P42, MYL6P5, RPS2P24, RNPS1P1, RPS7P4, RPL21P71, RP11-744D14.1, BOLL, CTD-2313J17.3, AC006386.1, AC012005.1, RPL24P8, RPS3AP47, RP11-80I15.1, ARMC10P1, COX6B1P4, RP11-118H4.1, HNRNPCP8, RP11-30K9.1, RPS4XP7, AK4P1, RTEL1P1, TTLL2, RP11-183G22.1,
TRBV30, ACTBP14, ATP5F1AP3, RP11-134K1.2, RP11-193E15.4, RPL7P26, AC010468.1, SUMO2P1, RPS14P8, RSU1P1, TRBJ1-5, RP11-440K22.1, H3P44, TRBJ2-2P, SIRT4, RPL5P8, RP6-159A1.2, GNA15, ACTG1P3, TRAV8-6, RPS6P25, ATP5F1EP2, AC006539.2, AC008280.1, RP11-295P9.2,
RP4-765C7.2, FAM30B, RP11-253E3.1, RP11-50D9.1, RP11-20O24.1, AP3M2, UBBP2, KATNB1, CNN2P4, RPL36AP21, NHEJ1, AL161905.1, CATSPER2P1, AC097523.1, RPS26P31, THAP12P9, TRAJ61, RP1-27O5.3, GARIN5A, GLULP6, ACTBP1, RP11-447H19.4, RP11-54O7.10, RPL34P6, TRBV7-3,
RP11-4M23.4, CTC-451P13.1, RP11-40H20.5, TRBJ2-6, RP11-365O16.1, EEF1GP5, RP11-84H6.1, RP11-348H3.5, RP11-551G24.3, LDHAP3, RPL21P4, PGAM1P5, MKRN4P, TPSD1, EEF1A1P34, AC093107.7, ZNF700, UNC93B7, PIP5KL1, TRAV21, RP11-747H12.5, RP11-386G11.11, TRBV2, HYAL6P, RP11-481H12.1,
RP11-10G12.1, RP1-228H13.1, ZDHHC12, TPT1P9, TMEM101, RPS2P35, TRH, DHRS13, SNRPEP2, CTC-422A18.2, SAMD7, HNRNPA1P22, ATE1OSP, EEF1A1P2, RP11-383J24.2, RP11-401N16.2, CTD-2161E19.1, TMSB15B, CTD-2410N18.1, ENSAP2, VMO1, PNKP, ZDHHC8BP, TAGLN2P1, RHBDF2,
RP3-347M6.1, AC245100.1, RP11-533F5.2, NAGPA, ATP5MC1P8, HSPA8P9, SLC7A5P1, RP11-38O23.7, AC018463.5, RPL36AP10, RPL21P8, MTND6P13, RP11-63P12.2, RPS26P56, RP11-32A1.2, S100A11P1, AC104297.1, RP4-631H13.4, ATP5MKP1, RP3-507I15.1, RP11-638O6.1, RP11-805L22.2, KRT25, KRT2, DCTN3,
CTXN3, MTND4P13, RP11-120B7.1, KRT18P26, CORO7-PAM16, GFI1, RPL23AP74, SLC6A13, NTRK1, REXO4, TRIM46, PRSS29P, HSF2, AC069154.4, FAM117A, KIF9, RPL12P32, EEF1A1P14, CCDC77, RP3-432I18.1, RP11-114F3.5, RPS18P12, GLDCP1, TPI1P1, RP3-423B22.5
